Organism: Canis lupus familiaris
Source: Gene Ontology annotations
Aspect: cellular component
Evidence codes: IEA electronic annotation

Genes annotated directly (1):
- HTR1B (5-hydroxytryptamine receptor 1B): is active in, IEA

GO term: serotonergic synapse
A synapse that uses serotonin as a neurotransmitter.
Identifier: GO:0099154
Parent terms: is a synapse
